ETFDH (Homo sapiens): relations recorded in MSigDB transcription factor motif sets

ETFDH has its expression controlled by ESRRA; HNF4A; PITX2; SP1.